Organism: Canis lupus familiaris
Source: Gene Ontology annotations
Aspect: molecular function
Evidence codes: IBA biological aspect of ancestor; IEA electronic annotation; ISS sequence or structural similarity

Genes annotated directly (5):
- A0A8I3PR58: enables, IEA
- CYGB (cytoglobin): enables, IEA
- SOD1: enables, IEA; IBA; ISS
- SOD2: enables, IEA; IBA; ISS
- SOD3: enables, IEA; IBA

GO term: superoxide dismutase activity
Catalysis of the reaction: 2 superoxide + 2 H+ = O2 + H2O2.
Identifier: GO:0004784
Synonyms: superoxide:superoxide oxidoreductase activity
Parent terms: is a antioxidant activity; is a oxidoreductase activity, acting on superoxide radicals as acceptor
